Organism: Homo sapiens
Source: miEAA, NPInter mature

microRNAs (6):
hsa-miR-136-3p, hsa-miR-3118, hsa-miR-362-5p, hsa-miR-500b-5p, hsa-miR-539-3p, hsa-miR-670-5p

microRNA set: NONHSAG032899
